Echovirus 1 (strain Farouk / ATCC VR-1038): curated Gene Ontology annotations
Source: UniProt-GOA
Evidence codes: ISS sequence or structural similarity

host cell cytoplasm (cellular component, GO:0030430)
- O91734 (Genome polyprotein): located in, ISS

host cell nucleus (cellular component, GO:0042025)
- O91734: located in, ISS

positive stranded viral RNA replication (biological process, GO:0039690)
- O91734: involved in, ISS

symbiont-mediated activation of host autophagy (biological process, GO:0039520)
- O91734: involved in, ISS

symbiont-mediated suppression of host mRNA export from nucleus (biological process, GO:0039522)
- O91734: involved in, ISS

symbiont-mediated suppression of host translation initiation (biological process, GO:0039606)
- O91734: involved in, ISS

ribonucleoside triphosphate phosphatase activity (molecular function, GO:0017111)
- O91734: enables, ISS
